inositol-1,3,4-trisphosphate 1-phosphatase activity
Candida albicans SC5314, Gene Ontology annotations

Catalysis of the reaction: D-myo-inositol 1,3,4-trisphosphate + H2O = myo-inositol 3,4-bisphosphate + phosphate.

Identifier: GO:0052829
Parent terms: is a inositol trisphosphate phosphatase activity
Aspect: molecular function
Evidence codes: IEA electronic annotation

Genes annotated directly (1):
- HAL22 (Hal22p): enables, IEA
